Organism: Homo sapiens
Source: Harmonizome dataset Pathway Commons Protein-Protein Interactions
Set type: interacting protein
Association: protein-protein associations from low-throughput or high-throughput protein-protein interaction data
Measurement: association by data aggregation

Genes (96):
AFF1, AFF3, AFF4, AIP, BRD4, CCNC, CCNT1, CDC37, CDK12, CDK15, CDK19, CDK8, CDK9, EAF1, EAF2, ELAVL1, ELL, ELL2, ELL3, FGFR1, FGFR4, FKBP5, HEXIM1, HEXIM2, HSP90AA1,
HSP90AB1, JMJD6, LARP7, MED1, MED10, MED11, MED12, MED13, MED13L, MED14, MED15, MED16, MED17, MED18, MED19, MED20, MED21, MED23, MED25, MED26, MED27, MED28, MED29, MED31, MED4,
MED6, MED7, MED8, MED9, MEPCE, MLLT1, MLLT3, NRF1, PKN1, POLR2A, POLR2B, POLR2C, POLR2D, POLR2E, POLR2F, POLR2G, POLR2H, POLR2I, POLR2J, POLR2K, POLR2L, PPARGC1A, RB1, SMAD2, SMAD3,
SMAD4, STIP1, SUMO1, SUPT5H, TAF1, TAF10, TAF11, TAF13, TAF15, TAF2, TAF3, TAF4, TAF4B, TAF5, TAF6, TAF7, TAF8, TAF9, TBP, TERF2, TRAP1

Gene list: CCNT2
cyclin T2. The protein encoded by this gene belongs to the highly conserved cyclin family, whose members are characterized by a dramatic periodicity in protein abundance through the cell cycle. Cyclins function as regulators of CDK kinases. Different cyclins exhibit distinct expression and degradation patterns which contribute to the temporal coordination of each mitotic event. This cyclin and its kinase partner CDK9 were found to be subunits of the transcription elongation factor p-TEFb. The p-TEFb complex containing this cyclin was reported to interact with, and act as a negative regulator of human immunodeficiency virus type 1 (HIV-1) Tat protein. A pseudogene of this gene is found on chromosome 1. Alternate splicing results in multiple transcript variants.[provided by RefSeq, Dec 2010] (NCBI Entrez Gene Database, 905)
Link: http://www.ncbi.nlm.nih.gov/gene/905
